microRNA set: TOM1
Species: Homo sapiens
Database: miEAA, NPInter precursor

microRNAs (2):
- hsa-mir-222
- hsa-mir-6838
